SLC2A4RG (SLC2A4 regulator)
Homo sapiens, ChEA3 tissue library, endocrine glands

Content: genes co-expressed with the factor in samples of this tissue

Co-expressed genes (300):
AC005077.14, PKN3, KRT85, CIMIP2C, RPUSD1, NELFB, DRAP1, HGH1, TCF3, ADISSP, RP11-815J4.7, CNN2P1, SF3A2, GPAA1, CCDC85B, TCF19, NKX2-5, RAVER1, KHSRP, ELFN2, KRT81, ERCC2, VASP, BOP1, UBTD1,
LY6K, LFNG, POLD1, SCRIB, FOSL1, MMP17, TOR4A, RP11-805F19.4, PAX2, ANP32B, WNT10B, NRGN, RP11-101E3.5, CHRAC1, PUF60, MGAT5B, CNIH2, B4GALNT1, SSNA1, WNT7B, SF3B4, EMD, NACC1, EIF5A, BTBD16,
KRT87P, ADGRB2, JPT2, G6PD, TRIM28, ATAD3A, SLC7A5, PRMT1, TACC3, LMNB2, MEN1, IRAK1, FOXM1, THOP1, GBX2, CHTF18, ADAM15, S100A16, GALNT14, TELO2, PARP1P1, HNF1B, C1QL1, ZIC2, RPL14,
RPL29, H2AX, S100A2, EHD1, DUS1L, LRRC20, CARM1, SYMPK, CTB-60B18.15, PAXX, RPL35, NT5DC2, NOC4L, RIN1, ERLIN1, NYX, DAZAP1, CNOT3, SNAPC4, MIER2, RAC3, RPSA, FXYD5, RPS2, GRINA,
SMTN, U2AF2, SSRP1, NOLC1, ARHGAP23, ZC3H3, BCO1, TUBB4B, MZT2A, TOP1MT, PPDPF, TFDP1, SLC52A2, HRAS, SAPCD2, SKA3, BAIAP2L2, IKBKG, CIZ1, RPL8, RRP9, LAMB3, ZNF488, SZRD1, CCT3,
LIG1, NECTIN1, KIF18B, CDC37, RP11-697E2.6, NDOR1, EEF1D, TEDC1, TMEM54, RNPS1, SH3GL1, MYBL2, SHARPIN, SAE1, RHBDL3, CGB8, SLC17A3, TOMM40, DHFR, COTL1, LRRN4, ZWINT, AGPAT2, ARPC5L, RP11-671M22.4,
HPCAL1, ZNF511, CSPG5, ILF3, CPNE2, TRNP1, CRIP2, RP11-356M20.1, RP11-1166P10.1, SART1, POLRMTP1, TBL3, S1PR5, HDGF, ARHGDIA, REXO4, RABL6, SGTA, OSCAR, PLEC, PTBP1, PHC2, RANGAP1, TRAF2, LRFN4,
POLRMT, PHF19, TRIR, TSPAN4, TUBB6, TFAP2A, RP11-381E24.1, KIF22, HNRNPLP1, WWTR1, RP4-576H24.4, FAM50A, OGFR, CHST10, RPL28, WDR5, MCM4, LRRC45, UCK1, ARSL, DYNC2I2, TSPO, NUP188, MYH16, AC002310.13,
ZNF703, LMF2, TBC1D2, AC125634.1, SSBP4, S100A3, PLEKHA3P1, KIFC1, TP53, PTGES3, UBE2Q1, PIAS3, CAMP, RP11-564D11.3, KIF11, CLMB, MCM6, CTD-2021A8.2, ENG, PHLDA2, RRAS2, PSMB2, SCARA3, PPP1R14B, ALX4,
CAPZB, EPS8L2, TUBB, RUSC1, KDELR1, HCFC1R1, EFHD2, VAV2, TEDC2, TM4SF18, CLPTM1L, KRT78, PTMA, SLC10A3, CH17-296N19.1, PRKCSH, ZDHHC8, GEMIN8P4, PKM, CALB2, SPINDOC, MRTO4, CEP55, CDKN2A, SLC25A22,
CDK11B, MRPL38, MCM2, APOBEC3B, CSK, PLK1, RNPEP, RPS20, RPS6KA4, AC006026.9, RECQL4, GTF2F1, CDCA5, FEN1, ZNF777, PYCR3, FAAHP1, DCAF15, IMPDH2, SLC67A1-AS, LOXL2, TTLL12, CHST14, TMEM250, HKDC1,
ZMYND19, ECI1, AHCY, SHCBP1, TRMT2A, CDCA8, CTDNEP1, TCOF1, ARL4C, SERTAD4, FBXL6, IPO4, FOXD4L3, CKS1BP7, PPP6R1, SRRT, ACTL8, MARVELD1, NCAPD2, ZNF598, KIF7, REEP4, PAICS, GIPC1, NAP1L1
